Organism: Homo sapiens
Source: ChEA3 tissue library, cervix
Content: genes co-expressed with the factor in samples of this tissue

Co-expressed genes (300):
RAB17, ACADVL, MRPS25, GLB1L2, AC024937.6, UNC5CL, ERCC3, RP11-22B23.1, VAMP1, DDX12P, ACAD9, PRDM15, TAS2R5, HCN3, ZFC3H1, NBPF8, ADCY6, TPCN1, TMED4, RBP5, SEC31B, DDX39B, PILRB, GOLGA2P5, DCAF8,
PGAP2, SUGP2, PDP2, PSEN2, FTLP12, TOP3B, LPCAT3, ZDHHC23, AC007386.3, PLCXD1, ZFYVE27, ADAMTS13, CORO6, NFE2L3P1, ECEL1, DNHD1, TAS2R6P, CLSTN3, PAN2, AHSA2P, GABRE, NR2C2, FNBP4, RP5-875O13.7, GALT,
RETSAT, ZBTB5, TTLL3, TSPO2, CDK5RAP3, FOXL2NB, AC090945.1, MTG1, DDX11, CUL7, DPAGT1, WASH2P, CELF1, RP4-800G7.2, ASLP1, PHKA2, SNX18P1Y, KAT2A, MSTO2P, ANKRD23, MSH5-SAPCD1, NADSYN1, AC026348.1, DHRS11, NISCH,
FAM229A, SETD5, OTOG, TRIM66, RBM33, SLC5A6, WBP1LP8, SLC7A6, FHIP1B, FBF1, PRPF40B, NEU3, ADCY3, C1QTNF6, PIF1, IP6K2, CNTROB, BRD8, RP11-261C10.7, RP11-446H18.1, EWSR1, ZBTB40, NRBP2, ITGA2B, GDPD5,
CDCA3, CPSF6, SLC11A2, GPIHBP1, IGLVIVOR22-1, ILF3, CKMT1B, ZNF589, CAMK2G, RP11-46I1.2, GOLGA8B, ZNF692, ZBED10P, SLC2A11, SNX18P25, OR4F21, WDR59, NOP2, DNAJC22, LUC7L3, MOV10, MADD, DDX17, GSTT2B, TRAF5,
RGL3, MSTO1, MRPS18AP1, RP4-740C4.5, WDR27, CCDC57, FKBP10, NSUN5P1, BSDC1, HOXB5, RP11-562I5.1, MSL1, MUM1, RPL32P3, MRI1, OBSCN, HSF4, ZNF767P, ATP7B, CH17-258A22.4, NUP210, GOLGA6L9, ANKHD1-EIF4EBP3, MYO18A, NUP85,
ZKSCAN8, ESPL1, SKIC2, HOXB6, SHTN1, JRK, AC093838.4, ABCB6, RP11-573D15.1, MMS19, CHRND, DIP2A, HERC2P2, CPT1B, HYAL1, STIM1, BP-2171C21.6, SLC2A3P2, STK36, LRP8, MATCAP1, METAP1D, CNNM3, SLC3A2, SFXN3,
WDR6, CAD, CTD-2553L13.7, RBM6, NINL, CCDC93, FAM219B, CKMT1A, MZF1, MAN2A2, SYPL2, FOXD4L5, WASH3P, ESRP2, RAD54L, GOLGA8A, CMTM4, CARMIL3, LPIN1, FBLN2, DUSP13B, MOGS, YJEFN3, SHOX2, PI4KAP2,
PAQR6, PABPC1L, PNN, P2RX6, PCOLCE2, POMGNT1, SUN1, PAICSP5, LAMB2, SLC29A2, LENG8, RP11-467L19.8, L3MBTL1, ACBD4, SYNGAP1, ARGLU1, CEP164, CICP7, TYSND1, SPACA3, RGL4, AKR7A3, SLC25A27, CCNYL2, HOXD10,
RPL35AP, UBE2G2, ZMYM3, RTL10, RP11-619A10.1, LETMD1, TRMU, WDR19, TMPRSS5, TRIM65, PDIA6, TCERG1, CDC42P3, STARD8, ACAD8, KCNK5, TLE6, B9D1, FBXO44, NKTR, SH3GLB2, RP11-350E12.4, CTAGE3P, NAT9, GUCY2EP,
CSTL1, PHF7, NFRKB, ASIC1, SS18L1, CORT, MSH5, RP11-266L9.3, MSANTD2, FOXRED1, MTMR9LP, RAF1, ERVFRD-3, PRRT1, ACAD10, CDH24, RP11-526D8.7, KHDC4, MAT2A, CEP85, MYO19, LPCAT4, KIAA0753, RP13-39P12.2, KIAA0319L,
CENPT, AMER1, SCML1, NFATC2IP, POLE, FBN3, RP5-966M1.6, BLTP2, PON2, SEC61A2, ATP1A1, PTCD2, STT3B, PRP4K, IFT140, TICRR, SEMA6D, DGCR8, CAMKK1, RASSF1, ENOSF1, TMTC4, DELE1, NAGLU, CLK2

Transcription factor: ASCL3 (achaete-scute family bHLH transcription factor 3)
